# estrogen metabolic process

Organism: Xenopus tropicalis
Source: Gene Ontology annotations
Aspect: biological process
Evidence codes: IBA biological aspect of ancestor; IEA electronic annotation

The chemical reactions and pathways involving estrogens, C18 steroid hormones that can stimulate the development of female sexual characteristics. Also found in plants.

Genes annotated directly (2):
- hsd17b10 (hydroxysteroid (17-beta) dehydrogenase 10): involved in, IBA
- hsd17b8 (hydroxysteroid (17-beta) dehydrogenase 8): acts upstream of or within, IEA

Further genes annotated to more specific terms (6):
hsd17b1, hsd17b12, hsd17b7, LOC100491569, rdh8, XB1000829

Identifier: GO:0008210
Synonyms: estrogen metabolism; oestrogen metabolic process; oestrogen metabolism
Parent terms: is a steroid metabolic process; is a hormone metabolic process
Child terms with annotated genes: estrogen biosynthetic process (6)
